GO term: protein targeting to vacuole
Species: Canis lupus familiaris
Database: Gene Ontology annotations
Description: The process of directing proteins towards the vacuole, usually using signals contained within the protein.
Identifier: GO:0006623
Synonyms: protein vacuolar targeting; protein-vacuolar targeting; protein-vacuole targeting; vacuolar protein sorting
Parent terms: is a protein targeting; is a intracellular protein transport; is a vacuolar transport; is a protein localization to vacuole; is a establishment of protein localization to vacuole
Child terms with annotated genes: protein targeting to lysosome (16); protein targeting to vacuole involved in autophagy (4)
Aspect: biological process
Evidence codes: IBA biological aspect of ancestor; IEA electronic annotation

Genes annotated directly (1):
- MON2 (MON2 homolog, regulator of endosome-to-Golgi trafficking): involved in, IBA

Genes annotated directly: involved in, IBA; IEA (5):
PIK3R4, VPS37A, VPS37B, VPS37C, VPS37D

Genes annotated directly: involved in, IEA (9):
- AP3D1 (adaptor related protein complex 3 subunit delta 1)
- GID4 (GID complex subunit 4 homolog)
- MON1A (MON1 homolog A, secretory trafficking associated)
- MON1B (MON1 homolog B, secretory trafficking associated)
- VPS13A (vacuolar protein sorting 13 homolog A)
- VPS13C (vacuolar protein sorting 13 homolog C)
- VPS41 (VPS41 subunit of HOPS complex)
- VPS54 (VPS54 subunit of GARP complex)
- VPS8 (VPS8 subunit of CORVET complex)

Further genes annotated to more specific terms (17):
- AP4M1 (adaptor related protein complex 4 subunit mu 1)
- PXK (PX domain containing serine/threonine kinase like)
- NBR1 (NBR1 autophagy cargo receptor)
- GGA3 (golgi associated, gamma adaptin ear containing, ARF binding protein 3)
- M6PR (mannose-6-phosphate receptor, cation dependent)
- NEDD4 (NEDD4 E3 ubiquitin protein ligase)
- GNPTAB (N-acetylglucosamine-1-phosphate transferase subunits alpha and beta)
- SNX16 (sorting nexin 16)
- ZFYVE16 (zinc finger FYVE-type containing 16)
- LAMP2 (lysosomal associated membrane protein 2)
- HGS (hepatocyte growth factor-regulated tyrosine kinase substrate)
- SCARB2 (scavenger receptor class B member 2)
- SORL1 (sortilin related receptor 1)
- VPS53 (VPS53 subunit of GARP complex)
- SMURF1 (SMAD specific E3 ubiquitin protein ligase 1)
- VPS4A (vacuolar protein sorting 4 homolog A)
- CLU (clusterin)
